abnormal plasma cell number
Mus musculus, Mouse Genome Informatics, Mammalian Phenotype annotations of single-gene genotypes

anomaly in the number of terminally differentiated, post-mitotic, short-lived cells of the B cell lineage devoted to producing large amounts of immunoglobulin

Identifier: MP:0008096
Synonyms: abnormal plasmacyte cell number
Parent terms: is a abnormal plasma cell morphology
Child terms with annotated genes: increased plasma cell number (42); decreased plasma cell number (23)

Genes whose perturbation gives this phenotype (1):
- Irf8 (interferon regulatory factor 8): Irf8<tm1Hor>/Irf8<tm1Hor> PMID:8861914

Further genes annotated to more specific terms (61):
Arpc1b, Cd209a, Cd274, Cd4, Cd59a, Cebpe, Cog6, Cttnbp2, Dph6, Eef1a2, Efhd2, Esr1, Ets1, Fas, Fasl, Fbn1, Fen1, Galnt1, Gm40600, Gpr183, Icos, Ifih1, Igh, Igh-7, Igha,
Ighg1, Ighm, Igk-J, Il10, Il2, Il2rb, Il2rg, Irf4, Jak1, Jchain, Lat, Lilrb4a, Lyn, Madcam1, Magt1, Mir148a, Mirc11, Mtor, Nkx2-3, Pld4, Prdm1, Prkdc, Ptpn6, Ptprc, Rasgrp1,
Rassf5, Rgs1, Rragc, Tank, Tlr7, Tnfrsf17, Tnfsf15, Tnip1, Trex1, Was, Zc3h12a
